# VendVC_16, allen brain

Organism: Homo sapiens
Source: Human Reference Atlas ASCT+B tables
Organ: allen brain
References: Siletti, Kimberly et al. 2022. "Transcriptomic diversity of cell types across the adult human brain." bioRxiv. https://doi.org/10.1101/2022.10.12.511898; https://doi.org/10.1101/2022.10.12.511898

Gene markers (2):
MECOM, TRPM6

Located in: brain
